Organism: Escherichia coli K-12
Source: Gene Ontology annotations
Aspect: biological process
Evidence codes: IBA biological aspect of ancestor; IDA direct assay; IEP expression pattern; IMP mutant phenotype

Genes annotated directly (16):
- csqR (DNA-binding transcriptional dual regulator CsqR): acts upstream of or within, IEP PMID:30372406
- nanR (DNA-binding transcriptional dual regulator NanR): acts upstream of or within, IMP PMID:12897000
- slyA (DNA-binding transcriptional dual regulator SlyA): acts upstream of or within, IDA PMID:28073397
- argR (DNA-binding transcriptional dual regulator ArgR): acts upstream of or within, IDA PMID:17850814
- dgoR (DNA-binding transcriptional regulator DgoR): acts upstream of or within, IMP PMID:30455279
- modE (DNA-binding transcriptional dual regulator ModE): acts upstream of or within, IDA PMID:8550508; IMP PMID:8550508
- nikR (DNA-binding transcriptional repressor NikR): acts upstream of or within, IMP PMID:9882686
- deoR (DNA-binding transcriptional repressor DeoR): acts upstream of or within, IMP PMID:3004952
- paaX (DNA-binding transcriptional repressor PaaX): acts upstream of or within, IMP PMID:10766858
- racR (DNA-binding transcriptional regulator RacR): acts upstream of or within, IEP PMID:29205228
- glaR (DNA-binding transcriptional repressor GlaR): acts upstream of or within, IMP PMID:14731280; IDA PMID:30498244; IMP PMID:4590473
- torI (prophage CPS-53 recombination directionality factor and response regulator inhibitor): acts upstream of or within, IMP PMID:15197250; IDA PMID:20949106
- cecR (DNA-binding transcriptional dual regulator CecR): acts upstream of or within, IDA PMID:27112147
- lldR (DNA-binding transcriptional dual regulator LldR): acts upstream of or within, IMP PMID:18263722
- mraZ (DNA-binding transcriptional repressor MraZ): acts upstream of or within, IEP PMID:24659771 | involved in, IBA
- dinJ (antitoxin/DNA-binding transcriptional repressor DinJ): acts upstream of or within, IDA PMID:22026739

GO term: negative regulation of DNA-templated transcription initiation
Any process that stops, prevents, or reduces the frequency, rate or extent of DNA-templated transcription initiation.
Identifier: GO:2000143
Synonyms: negative regulation of DNA-dependent transcription, initiation; negative regulation of DNA-templated transcription, initiation; negative regulation of initiation of DNA-dependent transcription; negative regulation of transcription initiation, DNA-dependent
Parent terms: is a negative regulation of DNA-templated transcription; is a regulation of DNA-templated transcription initiation
Regulates: negatively regulates DNA-templated transcription initiation
